GO term: negative regulation of mitotic cell cycle
Species: Schizosaccharomyces pombe
Database: Gene Ontology annotations
Description: Any process that stops, prevents or reduces the rate or extent of progression through the mitotic cell cycle.
Identifier: GO:0045930
Synonyms: down regulation of progression through mitotic cell cycle; down-regulation of progression through mitotic cell cycle; downregulation of progression through mitotic cell cycle; negative regulation of mitotic cell cycle progression; negative regulation of progression through mitotic cell cycle
Parent terms: is a regulation of mitotic cell cycle; is a negative regulation of cell cycle
Regulates: negatively regulates mitotic cell cycle
Child terms with annotated genes: mitotic cell cycle checkpoint signaling (59); negative regulation of mitotic nuclear division (13); cell cycle switching, mitotic to meiotic cell cycle (5); negative regulation of mitotic cell cycle phase transition (71); negative regulation of mitotic cell cycle DNA replication (4)
Aspect: biological process
Evidence codes: IDA direct assay

Genes annotated directly (1):
- rum1 (CDK inhibitor Rum1): involved in, IDA PMID:9303310

Further genes annotated to more specific terms (85):
- arf6 (ADP-ribosylation factor-like protein Arf6)
- ark1 (aurora kinase)
- ase1 (antiparallel microtubule cross-linking factor Ase1)
- bub1 (protein kinase Bub1)
- bub3 (mitotic spindle checkpoint WD repeat protein Bub3)
- byr4 (two-component GAP Byr4)
- cdc13 (G2/M B-type cyclin Cdc13)
- cdc2 (cyclin-dependent protein kinase Cdk1/Cdc2)
- cdc25 (protein tyrosine phosphatase Cdc25)
- cdc45 (DNA replication pre-initiation complex subunit Cdc45)
- cdr1 (serine/threonine protein kinase (NIM1 family) Cdr1/Nim1)
- cdr2 (serine/threonine protein kinase Cdr2)
- cds1 (replication checkpoint kinase cds1)
- chk1 (protein kinase Chk1)
- cig2 (G1/S-specific B-type cyclin Cig2)
- clp1 (Cdc14 family protein phosphatase Clp1)
- cmk1 (calcium/calmodulin-dependent protein kinase Cmk1)
- cmk2 (MAPK-activated protein kinase Cmk2)
- crb2 (DNA repair protein)
- ctp1 (CtIP family endonuclease)
- cut12 (protein Cut12)
- dfp1 (Hsk1-Dfp1 kinase complex regulatory subunit Dfp1)
- dma1 (mitotic spindle checkpoint ubiquitin ligase Dma1)
- eme1 (Holliday junction resolvase subunit Eme1)
- gcn1 (translation initiation regulator Gcn1)
- gcn2 (eIF2 alpha kinase Gcn2)
- hhp2 (serine/threonine protein kinase (CK1 family) Hhp2)
- hsk1 (Dbf4(Dfp1)-dependent protein kinase Hsk1)
- hta1 (histone H2A alpha)
- hta2 (histone H2A beta)
- hus1 (checkpoint clamp complex protein Hus1)
- lkh1 (dual-specificity)
- mad1 (mitotic spindle checkpoint protein Mad1)
- mad2 (mitotic spindle checkpoint protein Mad2)
- mad3 (mitotic spindle checkpoint protein Mad3)
- mat1-Mi (M-specific transcription factor Mi)
- mcs4 (response regulator Mcs4)
- mdb1 (BRCT domain protein Mdb1)
- mei2 (RNA-binding protein Mei2)
- mei3 (meiosis inducing protein Mei3;protein Mei3)
- mei4 (DNA-binding forkhead transcription factor, meiotic Mei4)
- mik1 (M phase inhibitor protein kinase Mik1)
- mph1 (dual-specificity protein kinase Mph1)
- mpr1 (histidine-containing response regulator phosphotransferase Mpr1)
- mrc1 (claspin)
- mre11 (Mre11 nuclease)
- mus81 (Holliday junction resolvase subunit Mus81)
- nbs1 (Mre11 complex BRCT domain subunit Nbs1)
- nif1 (SEL1/TPR repeat protein, protein kinase inhibitor Nif1)
- nuc2 (anaphase-promoting complex TPR lobe subcomplex subunit Apc3)
- pab1 (serine/threonine protein phosphatase PP2A regulatory subunit B-55 Pab1)
- par1 (serine/threonine protein phosphatase PP2A regulatory subunit B-56 Par1)
- pas1 (cyclin Pas1)
- pof3 (F-box protein Pof3)
- pom1 (DYRK family cell polarity protein kinase Pom1)
- pop2 (F-box/WD repeat protein Pop2)
- ppa2 (serine/threonine protein phosphatase PP2A catalytic subunit Ppa2)
- rad1 (checkpoint clamp complex protein Rad1)
- rad17 (RFC-like checkpoint protein Rad17)
- rad24 (14-3-3 protein Rad24)
- rad25 (14-3-3 protein Rad25)
- rad26 (ATR checkpoint kinase regulatory subunit Rad26)
- rad3 (ATR checkpoint kinase Rad3)
- rad4 (BRCT domain protein Rad4)
- rad50 (DNA repair protein Rad50)
- rad9 (checkpoint clamp complex protein Rad9)
- rfc2 (DNA replication factor C complex subunit Rfc2)
- rqh1 (RecQ type DNA helicase Rqh1)
- sck2 (serine/threonine protein kinase S6K family Sck2)
- set9 (histone lysine H4-K20 methyltransferase Set9)
- sfr1 (DNA recombination mediator Sfr1)
- sid2 (serine/threonine protein kinase (NDR family) Sid2)
- skp1 (SCF ubiquitin ligase complex subunit Skp1)
- slp1 (ubiquitin ligase Slp1)
- spc7 (outer kinetochore KNL network protein, KNL-1 family member, blinkin, Spc7)
- SPOM_SPAC6B12.13 (protein phosphatase inhibitor)
- srk1 (MAPK-activated protein kinase Srk1)
- srw1 (substrate-specific mitotic G1 APC coactivator Srw1/Ste9)
- sty1 (mitogen-activated protein kinase Sty1)
- tel1 (ATM checkpoint kinase)
- tor1 (TORC2 serine/threonine protein kinase Tor1)
- tor2 (TORC1 serine/threonine protein kinase Tor2)
- tsc1 (Rheb GAP, hamartin Tsc1)
- tsc2 (Rheb GAP, tuberin Tsc2)
- wee1 (protein kinase Wee1)
